Compounds and their targets, Probes & Drugs
Organism: Homo sapiens

PD183093: PDE3A (biochemical pActivity 7.3); PDE3B (biochemical pActivity 7.3)
PD183151: PDE3A (biochemical pActivity 7.3); PDE3B (biochemical pActivity 7.3)
WIN 58993: PDE3A (biochemical pActivity 7.62); PDE3B (biochemical pActivity 7.62)
Win-62005: PDE3A (biochemical pActivity 7.7); PDE3B (biochemical pActivity 7.7)
PD183103: PDE3A (biochemical pActivity 7.7); PDE3B (biochemical pActivity 7.7)
WIN 62582: PDE3A (biochemical pActivity 7.75); PDE3B (biochemical pActivity 7.75)
PD183328: PDE3A (biochemical pActivity 8.0); PDE3B (biochemical pActivity 8.0)
BRD9500: PDE3A (biochemical pActivity 8.0; cellular pActivity 7.9)
TREQUINSIN: PDE3A (biochemical pActivity 9.52); PDE4B (biochemical pActivity 5.5)
K-134: PDE3A (inhibitor; drug target); PDE3B (inhibitor; drug target)
PD004445: PDE3B (biochemical pActivity 6.33; cellular pActivity 6.33); PDE10A (biochemical pActivity 7.92); PDE3A (biochemical pActivity 6.55; cellular pActivity 6.55)
PDE3B-IN-1: PDE3B (biochemical pActivity 6.5)
KF 15832: PDE3B (biochemical pActivity 7.3); PDE3A (biochemical pActivity 7.33); PDE5A (biochemical pActivity 7.34)
OR-1896: PDE3B (biochemical pActivity 7.62); PDE3A (biochemical pActivity 7.32)
GLUCONIC ACID: PDE4A (biochemical pActivity 4.67)
D-alpha-Tocopherol acetate: PDE4A (biochemical pActivity 5.03); PDE3A (biochemical pActivity 6.03)
WAY-624626: PDE4A (biochemical pActivity 5.08); FTL (biochemical pActivity 4.4)
PD181622: PDE4A (biochemical pActivity 5.64)
ICX5609203: PDE4A (biochemical pActivity 6.0)
PD216816: PDE4A (biochemical pActivity 6.05)
ICX5609204: PDE4A (biochemical pActivity 6.1)
L-791943: PDE4A (biochemical pActivity 6.17; cellular pActivity 8.38)
PD180159: PDE4A (biochemical pActivity 6.25)
PD177928: PDE4A (biochemical pActivity 6.47)
PD180160: PDE4A (biochemical pActivity 7.36)
L 826141: PDE4A (biochemical pActivity 8.89; cellular pActivity 8.53); PDE4D (biochemical pActivity 8.62)
CT-2450(1): PDE4A (biochemical pActivity 9.52)
PD182832: PDE4A (cellular pActivity 7.55)
PD182945: PDE4A (cellular pActivity 8.05)
PD183213: PDE4A (cellular pActivity 8.57)
PD183214: PDE4A (cellular pActivity 9.7)
TORBAFYLLINE: PDE4A (inhibitor); PDE4D (modulator); PDE4B (modulator)
Revamilast: PDE4A (inhibitor; biochemical pActivity 8.57)
PD082387: PDE4B (biochemical pActivity 10.2)
PD083054: PDE4B (biochemical pActivity 10.4)
PD084109: PDE4B (biochemical pActivity 10.4)
PD082883: PDE4B (biochemical pActivity 10.7)
PD218529: PDE4B (biochemical pActivity 4.1)
PD243200: PDE4B (biochemical pActivity 4.34)
PD243068: PDE4B (biochemical pActivity 4.8); PDE4D (biochemical pActivity 4.05)
